Organism: Homo sapiens
Source: Harmonizome dataset GeneSigDB Published Gene Signatures
Set type: PubMedID
Association: gene-PubMedID associations by PubMedID of publication reporting gene signature
Measurement: association by data aggregation

Genes (12):
- CYP2A13 (cytochrome P450 family 2 subfamily A member 13)
- CYP2A7 (cytochrome P450 family 2 subfamily A member 7)
- CYP2C8 (cytochrome P450 family 2 subfamily C member 8)
- CYP2C9 (cytochrome P450 family 2 subfamily C member 9)
- CYP3A4 (cytochrome P450 family 3 subfamily A member 4)
- CYP4F2 (cytochrome P450 family 4 subfamily F member 2)
- DDT (D-dopachrome tautomerase)
- IGFBP4 (insulin like growth factor binding protein 4)
- IL4R (interleukin 4 receptor)
- MT1G (metallothionein 1G)
- NR1I3 (nuclear receptor subfamily 1 group I member 3)
- PPP1R1A (protein phosphatase 1 regulatory inhibitor subunit 1A)

Set: 12935928-Table3
Study: PMID:12935928
Link: http://genesigdb.org/genesigdb/signaturedetail.jsp?signatureId=12935928-Table3
